GPR17 (Homo sapiens): relations recorded in MSigDB transcription factor motif sets

GPR17 has its expression controlled by GFI1; HSF1; MAX; MAZ; MYC; PAX4; POU2F1; REPIN1; RFX1.